Organism: Homo sapiens
Source: ChEA3 tissue library, lymphatic
Content: genes co-expressed with the factor in samples of this tissue

Co-expressed genes (300):
FZR1, GIGYF1, KMT2B, FBRSL1, FBRS, SEC16A, SIN3B, NCOR2, PPP6R1, RTEL1-TNFRSF6B, MAP3K10, LZTR1, LENG8, PKD1P1, PRRC2B, SBF1, PRR12, DOT1L, RERE, REXO1, UPF1, NRIP2, CLASRP, CRTC1, SIPA1,
SBNO2, MLLT6, CHERP, MINK1, DCAF15, CC2D1A, NISCH, INPPL1, DNM2, MARK4, TRAPPC12, RP11-958N24.1, PHRF1, BICRA, DMWD, MLLT1, MAPK8IP3, INO80E, PPP1R12C, LEMD2, FLYWCH1, TSC2, EPN1, RNF31, LRCH4,
RP11-1212A22.1, RAB11FIP3, SARM1, KLC1, TRRAP, PTPN23, SH3BP5L, RAVER1, SNRNP70, DNHD1, AKAP8L, EML3, PPP6R2, EHBP1L1, KMT2D, USP19, PLEC, MBD6, POLM, ACAP3, LDB1, MYO9B, ZNF783, PHF2, ARHGEF1,
RFX1, ZXDC, LRP10, TNRC18, CBX7, INTS1, BRF1, ZNF865, MAP4K2, SCAF1, SETD1B, RNPEPL1, ATP13A1, CLCN7, FHIP2B, POLRMT, SKI, TUBGCP6, CCDC154, TLE5, IFFO1, CNOT3, TBC1D10B, ATP8B2, CSNK1G2,
MAP3K11, MAPKAPK2, ITPR3, TNK2, PCNX3, ZNF777, KDM5C, KAT8, PRRC2A, STAT6, KDM4B, FUS, FMNL1, PTOV1, GRK2, PITPNM1, TEP1, EVI5L, TGFB1, MFSD12, HDAC10, MKNK2, JADE2, SRRM2, PLCG1,
ARHGEF18, OBSCN, PPP1R37, SYMPK, NBEAL2, PAN2, DAZAP1, GRIN2C, CROCC, MAP2K7, FAM219A, CCDC9, PRKD2, MEGF8, BCL9L, SLC29A2, MIB2, APC2, CCDC61, RNASE10, IRF2BP1, LMF2, ATXN2L, PLXNA3, STAG3L5P,
ASXL1, RASGRP2, ULK1, SCRIB, SUN2, SETD1A, ZNF444, RASAL3, AHDC1, GMEB2, UBTF, LTBP3, LRSAM1, SIDT2, ATN1, SH2B1, U2AF2, ZZEF1, FKBP8, TMEM259, UNKL, ANKMY1, NELFB, MAU2, ZSCAN18,
MED25, ZNF513, ANKRD11, CDAN1, GRIK5, ABHD16B, AP3D1, DMPK, HCN2, PKD1P6, IL11RA, CPSF1, STRN4, CACTIN, CLSTN1, GHDC, LSM14B, TRMT2B, MLXIP, KHNYN, ALDH16A1, GMIP, FGD2, RNF112, ANXA11,
EP400, RUSF1, CTDSP1, NDOR1, DENND4B, ARHGAP45, BRD4, TFAP4, TJAP1, CCDC69, CDC42BPG, ZC3H18, SNAPC4, ADAMTSL2, CPSF7, SPSB4, PELP1, RAPGEF1, FGD1, ARHGEF2, TRIM11, ZDHHC7, INPP5E, SLC2A4RG, UBN1,
MAP7D1, MYO15B, DDX51, DLGAP3, CNNM3, BRD9, PI4KA, BTBD2, CIZ1, NPIPA1, XAB2, OGFR, NDST2, INF2, TP53TG5, HTT, CCDC88B, AP2A2, TCF3, ZNF707, TRIM28, IRF3, ARAP1, ZNF517, NLRC5,
UBR4, DLST, CCDC78, ZNF767P, SUPT6H, MIDN, CCNL2, ATP2A3, IKBKB, CCDC92, MXD4, TBC1D9B, SF3A2, RABL6, DRD4, ZNF653, ACACB, FAM53B, WIZ, NFKB2, SLC12A9, GRIN3B, KHDC4, MARK2, SCNN1D,
TLE3, STIMATE-MUSTN1, SF1, WASH5P, HIP1R, SREBF2, CAPN15, GNB3, AKT2, UBXN6, SAFB2, SLC38A10, PLEKHM2, FAAP20, ZNF672, POU6F1, PARP12, SEMA6C, NCKAP5L, GNB2, TSC22D4, MYO18A, PARP6, MED24, KRABD3

Transcription factor: CIC (capicua transcriptional repressor)
